# negative regulation of Wnt protein secretion

Organism: Rattus norvegicus
Source: Gene Ontology annotations
Aspect: biological process
Evidence codes: ISO sequence orthology; ISS sequence or structural similarity

Any process that stops, prevents, or reduces the frequency, rate or extent of the controlled release of a Wnt protein from a cell.

Genes annotated directly (1):
- Oprm1 (opioid receptor, mu 1): involved in, ISS; ISO

Identifier: GO:0061358
Parent terms: is a negative regulation of cell communication; is a negative regulation of signaling; is a negative regulation of protein secretion; is a regulation of Wnt protein secretion
Regulates: negatively regulates Wnt protein secretion
